Organism: Mus musculus
Source: miEAA, GO Annotations indirect mature

microRNAs (62):
mmu-let-7b-5p, mmu-miR-101a-3p, mmu-miR-1187, mmu-miR-1198-5p, mmu-miR-122-5p, mmu-miR-124-3p, mmu-miR-125b-5p, mmu-miR-126a-3p, mmu-miR-133a-3p, mmu-miR-139-5p, mmu-miR-141-3p, mmu-miR-145a-5p, mmu-miR-149-5p, mmu-miR-150-5p, mmu-miR-155-5p, mmu-miR-15a-5p, mmu-miR-182-5p, mmu-miR-186-5p, mmu-miR-18a-5p, mmu-miR-199a-3p, mmu-miR-1a-3p, mmu-miR-200a-3p, mmu-miR-214-3p, mmu-miR-24-3p, mmu-miR-297a-5p,
mmu-miR-29a-3p, mmu-miR-29b-1-5p, mmu-miR-29b-3p, mmu-miR-3065-5p, mmu-miR-3090-5p, mmu-miR-329-3p, mmu-miR-338-3p, mmu-miR-342-5p, mmu-miR-346-3p, mmu-miR-34b-5p, mmu-miR-362-3p, mmu-miR-362-5p, mmu-miR-425-5p, mmu-miR-448-3p, mmu-miR-466a-5p, mmu-miR-466d-5p, mmu-miR-466e-5p, mmu-miR-466h-5p, mmu-miR-466i-3p, mmu-miR-466i-5p, mmu-miR-466j, mmu-miR-466k, mmu-miR-466l-5p, mmu-miR-466m-5p, mmu-miR-466n-5p,
mmu-miR-466p-5p, mmu-miR-494-3p, mmu-miR-511-3p, mmu-miR-615-5p, mmu-miR-669i, mmu-miR-669j, mmu-miR-669m-5p, mmu-miR-709, mmu-miR-758-3p, mmu-miR-7b-5p, mmu-miR-9-5p, mmu-miR-96-3p

microRNA set: positive regulation of glycogen biosynthetic process (GO:0045725)
